# Negative Regulation of Tumor Necrosis Factor Production (GO:0032720)

Organism: Homo sapiens
Source: Enrichr library GO Biological Process 2026
Set type: genes annotated to a Gene Ontology biological process
Resource: http://www.geneontology.org/

Genes (48):
- PTPN6 (protein tyrosine phosphatase non-receptor type 6)
- IRAK3 (interleukin 1 receptor associated kinase 3)
- VSIR (V-set immunoregulatory receptor)
- ARG2 (arginase 2)
- IL10 (interleukin 10)
- DEFB114 (defensin beta 114)
- BPI (bactericidal permeability increasing protein)
- IL37 (interleukin 37)
- ELF4 (E74 like ETS transcription factor 4)
- SLAMF1 (signaling lymphocytic activation molecule family member 1)
- CIDEA (cell death inducing DFFA like effector a)
- LILRA4 (leukocyte immunoglobulin like receptor A4)
- ADIPOQ (adiponectin, C1Q and collagen domain containing)
- TNFAIP3 (TNF alpha induced protein 3)
- THBS1 (thrombospondin 1)
- DICER1 (dicer 1, ribonuclease III)
- GHSR (growth hormone secretagogue receptor)
- SYT11 (synaptotagmin 11)
- TLR4 (toll like receptor 4)
- MC1R (melanocortin 1 receptor)
- LILRB1 (leukocyte immunoglobulin like receptor B1)
- CACTIN (cactin, spliceosome C complex subunit)
- GSTP1 (glutathione S-transferase pi 1)
- ILRUN (inflammation and lipid regulator with UBA-like and NBR1-like domains)
- NR1H4 (nuclear receptor subfamily 1 group H member 4)
- ORM1 (orosomucoid 1)
- HAVCR2 (hepatitis A virus cellular receptor 2)
- ZC3H12A (zinc finger CCCH-type containing 12A)
- CD33 (CD33 molecule)
- CX3CL1 (C-X3-C motif chemokine ligand 1)
- GAS6 (growth arrest specific 6)
- LILRB4 (leukocyte immunoglobulin like receptor B4)
- CHRNA7 (cholinergic receptor nicotinic alpha 7 subunit)
- POMC (proopiomelanocortin)
- LGALS9 (galectin 9)
- C5AR2 (complement C5a receptor 2)
- RARA (retinoic acid receptor alpha)
- CLEC4A (C-type lectin domain family 4 member A)
- IGF1 (insulin like growth factor 1)
- LBP (lipopolysaccharide binding protein)
- NLRC3 (NLR family CARD domain containing 3)
- IL4 (interleukin 4)
- GHRL (ghrelin and obestatin prepropeptide)
- SIRPA (signal regulatory protein alpha)
- PTPN22 (protein tyrosine phosphatase non-receptor type 22)
- FXR1 (FMR1 autosomal homolog 1)
- NFKBIL1 (NFKB inhibitor like 1)
- SELENOS (selenoprotein S)
